# arteriovenous malformations of the brain

Organism: Danio rerio
Source: Alliance of Genome Resources disease annotations
Evidence codes: IEA electronic annotation; TAS traceable author statement

A central nervous system benign neoplasm that derives from endothelial cells and that is located in the brain.

Associated genes (12):
- acvrl1 (activin A receptor like type 1): implicated via orthology, IEA based on Acvrl1 (Mmu)
- eng (endoglin): implicated via orthology, IEA based on ENG (Hsa); IEA based on ENG (Hsa), Eng (Mmu)
- flt1 (fms related receptor tyrosine kinase 1): marker via orthology, IEA based on FLT1 (Hsa)
- il6 (interleukin 6 (interferon, beta 2)): implicated via orthology, IEA based on IL6 (Hsa)
- kdr (kinase insert domain receptor (a type III receptor tyrosine kinase)): marker via orthology, IEA based on KDR (Hsa)
- kras (KRas proto-oncogene, GTPase): implicated via orthology, IEA based on KRAS (Hsa)
- lemd3 (LEM domain containing 3): implicated, TAS PMID:30120215
- pitpnm3 (PITPNM family member 3): implicated, TAS PMID:30120215
- sars1 (seryl-tRNA synthetase 1): implicated, TAS PMID:30120215
- smad9 (SMAD family member 9): implicated, TAS PMID:29844917
- vegfaa (vascular endothelial growth factor Aa): marker via orthology, IEA based on VEGFA (Hsa)
- vegfab (vascular endothelial growth factor Ab): marker via orthology, IEA based on VEGFA (Hsa)

Identifier: DOID:0060688
Synonyms: BAVM; Cerebral Arteriovenous Malformation; cerebral arteriovenous malformations; congenital intracranial arteriovenous malformations; intracranial arteriovenous malformation; intracranial arteriovenous malformations
Parent terms: is a central nervous system benign neoplasm; is a arteriovenous malformation; is a intracranial arterial disease; is a Central Nervous System Vascular Malformations
